Organism: Homo sapiens
Source: DisGeNET, all sources
Class: Disease or Syndrome

Score 0.3 or more (1):
- SIL1 (SIL1 nucleotide exchange factor)

Score below 0.1, mostly text-mined (11):
- APTX (aprataxin)
- SETX (senataxin)
- SACS (sacsin molecular chaperone)
- FXN (frataxin)
- KCND3 (potassium voltage-gated channel subfamily D member 3)
- KCNJ10 (potassium inwardly rectifying channel subfamily J member 10)
- SEL1L (SEL1L adaptor subunit of SYVN1 ubiquitin ligase)
- DLGAP4 (DLG associated protein 4)
- CWF19L1 (CWF19 like cell cycle control factor 1)
- MGME1 (mitochondrial genome maintenance exonuclease 1)
- RNU12 (RNA, U12 small nuclear)

Disease: Cerebellar Ataxia, Early Onset
UMLS: C0393519
